Organism: Mus musculus
Source: miEAA, miRTarBase mature

microRNAs (4):
- mmu-miR-132-3p
- mmu-miR-136-5p
- mmu-miR-7b-5p
- mmu-miR-9-5p

microRNA set: Mapt
